nucleosome binding
Homo sapiens, Harmonizome dataset GO Molecular Function Annotations 2015

Interacting selectively and non-covalently with a nucleosome, a complex comprised of DNA wound around a multisubunit core and associated proteins, which forms the primary packing unit of DNA into higher order structures. (Gene Ontology, GO_0031491)

Link: http://amigo.geneontology.org/amigo/term/GO:0031491
Set type: molecular function

Genes (41):
- ACTB (actin beta)
- ACTL6A (actin like 6A)
- ARID1A (AT-rich interaction domain 1A)
- CHD4 (chromodomain helicase DNA binding protein 4)
- GATAD2B (GATA zinc finger domain containing 2B)
- H1-8 (H1.8 linker histone)
- H2AZ1 (H2A.Z variant histone 1)
- H3-5 (H3.5 histone)
- HDAC1 (histone deacetylase 1)
- HDAC2 (histone deacetylase 2)
- HMGA2 (high mobility group AT-hook 2)
- HMGN1 (high mobility group nucleosome binding domain 1)
- HMGN2 (high mobility group nucleosomal binding domain 2)
- HMGN3 (high mobility group nucleosomal binding domain 3)
- HMGN4 (high mobility group nucleosomal binding domain 4)
- HMGN5 (high mobility group nucleosome binding domain 5)
- HNRNPC (heterogeneous nuclear ribonucleoprotein C)
- HP1BP3 (heterochromatin protein 1 binding protein 3)
- L3MBTL1 (L3MBTL histone methyl-lysine binding protein 1)
- MACROH2A1 (macroH2A.1 histone)
- MBD2 (methyl-CpG binding domain protein 2)
- MBD3 (methyl-CpG binding domain protein 3)
- MTA2 (metastasis associated 1 family member 2)
- MUM1
- NOC2L (NOC2 like nucleolar associated transcriptional repressor)
- RBBP4 (RB binding protein 4, chromatin remodeling factor)
- RCC1 (regulator of chromosome condensation 1)
- RNF168 (ring finger protein 168)
- RNF169 (ring finger protein 169)
- RNF4 (ring finger protein 4)
- SMARCA1 (SNF2 related chromatin remodeling ATPase 1)
- SMARCA4 (SWI/SNF related BAF chromatin remodeling complex subunit ATPase 4)
- SMARCA5 (SNF2 related chromatin remodeling ATPase 5)
- SMARCB1 (SWI/SNF related BAF chromatin remodeling complex subunit B1)
- SMARCC1 (SWI/SNF related BAF chromatin remodeling complex subunit C1)
- SMARCC2 (SWI/SNF related BAF chromatin remodeling complex subunit C2)
- SMARCD2 (SWI/SNF related BAF chromatin remodeling complex subunit D2)
- SMARCE1 (SWI/SNF related BAF chromatin remodeling complex subunit E1)
- UHRF1 (ubiquitin like with PHD and ring finger domains 1)
- VRK1 (VRK serine/threonine kinase 1)
- ZNHIT1 (zinc finger HIT-type containing 1)
